Organism: Homo sapiens
Source: Enrichr library PFOCR Pathways 2023
Set type: genes read from a pathway figure of a published paper
Resource: https://pfocr.wikipathways.org/

Genes (42):
ACSS2 ADH6 ADIPOQ ALDOA APOA1 B3GALT2 B3GNT7 B4GALT2 B4GALT3 B4GALT4 BPNT2 CA9 CAR9 CPS1 CPT1A DBI ETHE1 FABP2 FABP3 FADS2 FBP1 FBP2 FUT5 FUT8 GALM
GLUL HK1 HK2 HKDC1 ILK LDHB PCK2 PERP PGM2 PKLR PKM PPARG SCP2 SORBS1 ST3GAL1 ST3GAL4 ST3GAL6

Set: PMC5509726 F3
Study: PMC5509726
